ATF6B (activating transcription factor 6 beta)
Homo sapiens, ChEA3 tissue library, breast

Content: genes co-expressed with the factor in samples of this tissue

Co-expressed genes (300):
RUSF1 SYMPK RING1 SCAMP4 CLASRP PLEKHH3 SYVN1 MED25 EHMT2 TEAD3 TNK2 GAA TSC2 ATP13A1 CLCN7 KMT2B PIGQ TMEM259 SKIC2 TAF1C TNRC18 SLC38A10 BAG6 TBC1D17 NUMA1
ZMIZ2 IL17RC PTPN23 PPARD ARHGEF17 SPPL2B LTBP3 SYNGAP1 CNKSR1 SIX5 ZC3H3 DDR1 USP21 LZTS2 TP53I11 HGS PCED1A CROCC MEN1 METTL25B PRKCSH STAT6 MBD6 PIDD1 HDAC6
DVL3 LRCH4 TYK2 MAN2B2 GRAMD1A CNOT12 APBB3 PRR12 FASTK NEURL4 RHOT2 SGSM2 ZBTB7B GHDC WDR6 SCAF1 ZNF213 ANAPC2 SIDT2 CUL7 KLC4 MAU2 PLXNB2 SGSM3 PEX6
PTOV1 PBX2 CIC PLD3 NCKAP5L ZSCAN18 NUCB1 PIP5K1C INTS1 ZNF865 TMEM175 KAT2A BBS1 GRN INPPL1 CAMSAP3 DMPK ARHGAP1 ATN1 ZNF76 GSDMD TUBGCP6 RGL2 HDAC10 RABEP2
RFNG PPP1R12C EML3 PKD1P6 PAK4 MAN2B1 CAMTA2 AP1G2 FAAP100 TEPSIN RHBDF1 TMEM214 FHIP2B PPP1R16A AGRN TBC1D10B ASAP3 LAMB2 NPIPA1 RHPN1 WASH2P PLXNB1 CUL9 LZTR1 PRRC2A
IGSF9 SHARPIN SLC39A13 ARFGAP1 NISCH ZNF316 LENG8 TCIRG1 BCAM SGSH ARHGAP33 FKBP8 MAN2C1 SNAPC4 WASH7P MIB2 ASB16 IDUA WDR24 WDTC1 TP53I13 PPP1R13L PRR36 WBP1 LAMA5
TECPR1 SCAP MGRN1 ZNF862 CRELD1 IGSF8 NCOR2 COQ8B AKAP17A USP20 ARAP1 XAB2 FAM193B TELO2 HDAC7 POLRMT CACFD1 ARHGAP27 DCAF15 MOGS PARP10 SPNS1 ARHGEF1 CPSF1 TMEM80
ATXN2L FBRS ENGASE TMEM198B DGKZ CSNK1D DNAJB2 PNKP MCOLN1 SNRNP70 MAP2K7 MAPK8IP3 ADAMTS13 GAK FZR1 JMJD7-PLA2G4B TMC4 NFIC CRIP2 NRBP2 SF3A2 SMARCC2 LMF2 EPS8L1 AC138969.4
HOOK2 ZER1 PPIL2 DHX34 MICALL2 WASH6P GLI4 ABCC10 DTX3 MAP3K11 PHRF1 CDAN1 D2HGDH PPP1R37 INTS3 GBF1 NECTIN2 WDR90 AMDHD2 GPAA1 HSF1 FCSK PKD1 C1orf159 LMF1
ZNF444 NHSL3 DGKQ PHF1 SLC25A29 TJAP1 HSF4 PLXNB3 TAPBP SAMD10 MT-ND4 NPDC1 ZFTRAF1 CCHCR1 RTEL1-TNFRSF6B ACAP3 SCRN2 KDM4B CSAD DHX58 MROH1 ECHDC2 DENND4B CERS4 THBS3
FAAH TAB1 POLL SBNO2 MED12 EPS8L2 ZNF205 IFT140 MAP1S CTBP1 BICRA SLC12A7 ZNF385A VPS9D1 ARHGEF10L CAPN10 CD151 CRACR2B TTLL3 JUP RP11-1212A22.1 NPIPB3 TSPOAP1 RNF31 R3HDM2
BRF1 TRMT2A SUPT5H ATP13A2 GABBR1 PTPRF ZBTB48 ACAD10 FBXW4 SCRIB DDAH2 ATAT1 CYBC1 FBXO46 ADCY6 SLC49A3 ZNF692 BET1L CC2D1A GGA1 FAM234A TNFRSF14 MAP3K6 SAMD4B HIP1R
